ventral entopeduncular nucleus of ventral telencephalon
Danio rerio, ZFIN single-gene phenotypes, by affected structure or process

Peripheral nucleus of the ventral telencephalon that is a band of tightly packed cells starting at the level of the anterior commissure and extends into the telencephalo-diencephalic boundary region. From Neuroanatomy of the Zebrafish Brain.

Identifier: ZFA:0000299
Synonyms: endopeduncular nucleus, ventral part; entopeduncular nucleus, ventral part; ENv; nucleus entopeduncularis, pars ventralis; ventral entopeduncular nucleus V
Parent terms: is a peripheral nucleus of ventral telencephalon
Aspect: zebrafish anatomy

Genes whose perturbation gives this phenotype (1):
- kiss2 (kisspeptin 2): (mislocalised) kiss2<tlv10/tlv10> ZDB-PUB-200530-14; (absent) kiss2<tlv10/tlv10> ZDB-PUB-200530-14
